Organism: Candida dubliniensis CD36
Source: Gene Ontology annotations
Aspect: biological process
Evidence codes: IEA electronic annotation

Genes annotated directly (2):
- CD36_70340 (tRNA-specific adenosine deaminase): acts upstream of or within, IEA
- CD36_07670 (uncharacterized protein): acts upstream of or within, IEA

GO term: tRNA wobble adenosine to inosine editing
The process in which an adenosine at position 34 of a tRNA is post-transcriptionally converted to inosine. The wobble nucleoside of the tRNA sequence  (position 34) corresponds to the first position of the anticodon.
Identifier: GO:0002100
Parent terms: is a tRNA wobble base modification; is a adenosine to inosine editing
